Set: Interleukin-22 soluble receptor signaling pathway
Species: Homo sapiens
Database: Enrichr library BioPlanet 2019
Set type: genes taking part in a curated pathway
Resource: https://tripod.nih.gov/bioplanet/

Genes (13):
- SOCS3 (suppressor of cytokine signaling 3)
- IL22RA1 (interleukin 22 receptor subunit alpha 1)
- TYK2 (tyrosine kinase 2)
- JAK2 (Janus kinase 2)
- JAK1 (Janus kinase 1)
- IL10RA (interleukin 10 receptor subunit alpha)
- STAT5A (signal transducer and activator of transcription 5A)
- STAT3 (signal transducer and activator of transcription 3)
- JAK3 (Janus kinase 3)
- STAT1 (signal transducer and activator of transcription 1)
- IL22 (interleukin 22)
- IL22RA2 (interleukin 22 receptor subunit alpha 2)
- STAT5B (signal transducer and activator of transcription 5B)
